# regulation of centriole replication

Organism: Mus musculus
Source: Gene Ontology annotations
Aspect: biological process
Evidence codes: IBA biological aspect of ancestor; IEA electronic annotation; ISO sequence orthology; ISS sequence or structural similarity

Any process that modulates the frequency, rate or extent of the formation of a daughter centriole of an existing centriole.

Genes annotated directly (7):
- Cep192 (centrosomal protein 192): acts upstream of or within, ISO PMID:18207742
- Cep76 (centrosomal protein 76): involved in, ISS; IBA; IEA; ISO
- Cpap (centrosome assembly and centriole elongation protein): involved in, ISS; IEA; ISO
- Npm1 (nucleophosmin 1): involved in, ISS; IEA; ISO
- Plk2 (polo like kinase 2): involved in, ISS; IEA; ISO
- Spice1 (spindle and centriole associated protein 1): involved in, ISS; IBA; IEA; ISO
- Stil (Scl/Tal1 interrupting locus): involved in, ISS; ISO

Genes annotated directly: involved in, IBA (4):
Cep295nl, D7Ertd443e, Alms1, Cep295

Further genes annotated to more specific terms (14):
Ccdc15 Cdk5rap2 Cep120 Kat2a Kat2b Nup62 Plk4 Poc1b Ppp1r35 Rbm14 Sass6 Saxo6 Trim37 Vps4b

Identifier: GO:0046599
Parent terms: is a regulation of centrosome duplication; is a regulation of organelle assembly
Regulates: regulates centriole replication
Child terms with annotated genes: negative regulation of centriole replication (6); positive regulation of centriole replication (11)
